Organism: Candidozyma auris
Source: Gene Ontology annotations
Aspect: molecular function
Evidence codes: IEA electronic annotation

Genes annotated directly: enables, IEA (4):
CJI97_005103, CJI97_004604, CJI97_001814, B9J08_002271

Further genes annotated to more specific terms (13):
CJI97_000889, B9J08_002962, B9J08_004586, B9J08_004363, B9J08_001955, CJI97_004392, B9J08_003946, B9J08_000871, CJI97_003033, CJI97_002140, B9J08_004329, B9J08_000495, CJI97_003229

GO term: cysteine-type peptidase activity
Catalysis of the hydrolysis of peptide bonds in a polypeptide chain by a mechanism in which the sulfhydryl group of a cysteine residue at the active center acts as a nucleophile.
Identifier: GO:0008234
Parent terms: is a peptidase activity
Child terms with annotated genes: cysteine-type endopeptidase activity (7); cysteine-type deubiquitinase activity (4); cysteine-type exopeptidase activity (2)
